# adherens junction

Organism: Homo sapiens
Source: Harmonizome dataset GO Cellular Component Annotations 2025
Set type: cellular component
Association: gene-cellular component associations from curated gene annotations
Measurement: association by literature curation

A cell junction at which anchoring proteins (cadherins or integrins) extend through the plasma membrane and are attached to actin filaments. (Gene Ontology, GO_0005912)

Genes (152):
NECTIN3, WNK3, MPP7, MPP3, CDH22, TMOD3, PARD3B, CDH6, CCDC85C, ESAM, NF2, CNOT12, PPP1CA, CDH17, PDLIM2, CDH10, NECTIN2, CDH19, CCDC85B, NIBAN2, ABI2, CDH26, CDH2, ADD1, PLPP3,
CDH15, CDHR3, DLL1, FRMD4A, TLN1, DLG5, CDH12, PDLIM7, RAB10, SHROOM3, SCRIB, NDRG1, RND1, ANXA2, CRB1, MYO1E, POTEF, CTNNA1, JAG1, KLHL24, EHD4, CTNND1, STXBP6, AHI1, ZYX,
EZR, BMPR2, POF1B, CDH8, S100A11, PACSIN2, CXADR, LLGL1, AFDN, FLOT2, NOTCH1, CDH20, DSPP, FRMD5, RDX, FAT2, PLEKHA7, LIN7B, SHROOM4, SH3BP1, FZR1, VCL, LLGL2, PDLIM5, PARK7,
CNN3, PAK4, TRPV4, MPP2, LRRC7, SNAP23, CTNNA2, SDCBP, PDLIM4, CEACAM1, ALOX15B, PKP1, SORBS1, ANXA1, KIFC3, CCDC85A, CDC42EP1, TJP1, CDH11, SMAD7, PDLIM3, FERMT2, JUP, LIMD1, FRS2,
SHROOM2, BAIAP2, VEGFA, WTIP, SPTBN4, CTNNA3, NECTIN4, CDH5, CDC42EP4, BAIAP2L1, PRICKLE4, CTNNB1, NECTIN1, PKP2, CTNND2, LDB3, PKP3, PGM5, HMCN1, CDCA3, PALS1, AJAP1, CDH9, AJUBA, KRT18,
PDLIM1, CAMSAP3, LIN7A, MICALL1, PROC, MPP4, PARD3, PKP4, TRIM29, DLG1, ARVCF, SHROOM1, CDH24, LIN7C, CDH4, PVR, CDH13, EIF4G2, IGSF21, PTPRM, FLOT1, FRMD4B, CYTH3, CDH18, CNKSR3,
JCAD, MSN

Link: http://amigo.geneontology.org/amigo/term/GO:0005912
